Gene set: glioblastoma multiforme
Species: Homo sapiens
Database: Harmonizome dataset HPO Gene-Disease Associations
Description: The most malignant astrocytic tumor (WHO grade IV). It is composed of poorly differentiated neoplastic astrocytes and it is characterized by the presence of cellular polymorphism, nuclear atypia, brisk mitotic activity, vascular thrombosis, microvascular proliferation and necrosis. It typically affects adults and is preferentially located in the cerebral hemispheres. It may develop from diffuse astrocytoma WHO grade II or anaplastic astrocytoma (secondary glioblastoma), but more frequently, it manifests after a short clinical history de novo, without evidence of a less malignant precursor lesion (primary glioblastoma). Two histologic variants are recognized: giant cell glioblastoma and gliosarcoma. (WHO). Glial cell derived tumors arising from the optic nerve, usually presenting in childhood. Roughly 50% are associated with NEUROFIBROMATOSIS 1. Clinical manifestations include decreased visual acuity; EXOPHTHALMOS; NYSTAGMUS, PATHOLOGIC; STRABISMUS; pallor or swelling of the optic disc; and INTRACRANIAL HYPERTENSION. The tumor may extend into the optic chiasm and hypothalamus (MeSH).|A malignant form of astrocytoma histologically characterized by pleomorphism of cells, nuclear atypia, microhemorrhage, and necrosis. They may arise in any region of the central nervous system, with a predilection for the cerebral hemispheres, basal ganglia, and commissural pathways. Clinical presentation most frequently occurs in the fifth or sixth decade of life with focal neurologic signs or seizures (MeSH).|A malignant form of astrocytoma histologically characterized by pleomorphism of cells, nuclear atypia, microhemorrhage, and necrosis. They may arise in any region of the central nervous system, with a predilection for the cerebral hemispheres, basal ganglia, and commissural pathways. Clinical presentation most frequently occurs in the fifth or sixth decade of life with focal neurologic signs or seizures. (Experimental Factor Ontology, EFO_0000519)
Link: http://compbio.charite.de/hpoweb/showterm?id=HP:0012174
Set type: phenotype
Association: gene-phenotype associations by mapping disease genes to disease phenotypes
Measurement: association by data aggregation

Genes (1):
ERBB2
